# Pyoderma Gangrenosum

Organism: Homo sapiens
Source: DisGeNET, curated associations
Class: Disease or Syndrome

Associated genes (4):
- PSTPIP1 (proline-serine-threonine phosphatase interacting protein 1): score 0.44; CTD; 1 papers
- MEFV (MEFV innate immunity regulator, pyrin): score 0.32; CTD; 1 papers
- NOD2 (nucleotide binding oligomerization domain containing 2): score 0.31; CTD; 1 papers
- NLRP3 (NLR family pyrin domain containing 3): score 0.30; CTD; 1 papers

UMLS: C0085652
